Organism: Homo sapiens
Source: Enrichr library Rare Diseases GeneRIF Gene Lists
Set type: genes associated with a disease
Resource: https://www.ncbi.nlm.nih.gov/gene/about-generif

Genes (135):
- TLR4 (toll like receptor 4)
- IL12A (interleukin 12A)
- IL1B (interleukin 1 beta)
- PROCR (protein C receptor)
- SLC11A1 (solute carrier family 11 member 1)
- CCL21 (C-C motif chemokine ligand 21)
- IL27 (interleukin 27)
- IL17A (interleukin 17A)
- CDH5 (cadherin 5)
- TGFBR3 (transforming growth factor beta receptor 3)
- ITGA2 (integrin subunit alpha 2)
- IL21 (interleukin 21)
- KLRC1 (killer cell lectin like receptor C1)
- ANGPT1 (angiopoietin 1)
- FCN2 (ficolin 2)
- NLRP3 (NLR family pyrin domain containing 3)
- NFKB1 (nuclear factor kappa B subunit 1)
- TLR9 (toll like receptor 9)
- STAT4 (signal transducer and activator of transcription 4)
- MIR196A2 (microRNA 196a-2)
- TGFBR1 (transforming growth factor beta receptor 1)
- ICAM1 (intercellular adhesion molecule 1)
- CD40 (CD40 molecule)
- GZMB (granzyme B)
- TNFRSF1B (TNF receptor superfamily member 1B)
- IL22 (interleukin 22)
- TREM1 (triggering receptor expressed on myeloid cells 1)
- HLA-B (major histocompatibility complex, class I, B)
- DEFA1 (defensin alpha 1)
- TGFB1 (transforming growth factor beta 1)
- VDR (vitamin D receptor)
- MMP9 (matrix metallopeptidase 9)
- STAT3 (signal transducer and activator of transcription 3)
- TLR7 (toll like receptor 7)
- PROZ (protein Z, vitamin K dependent plasma glycoprotein)
- FCGR2A (Fc gamma receptor IIa)
- TIRAP (TIR domain containing adaptor protein)
- ENO1 (enolase 1)
- IL17F (interleukin 17F)
- IL1A (interleukin 1 alpha)
- IL18 (interleukin 18)
- UBAC2 (UBA domain containing 2)
- DEFB4A (defensin beta 4A)
- TYMS (thymidylate synthetase)
- CXCL8 (C-X-C motif chemokine ligand 8)
- CXCL10 (C-X-C motif chemokine ligand 10)
- IL37 (interleukin 37)
- TNF (tumor necrosis factor)
- MIR155 (microRNA 155)
- NOD2 (nucleotide binding oligomerization domain containing 2)
- MVK (mevalonate kinase)
- FOXP3 (forkhead box P3)
- TNFAIP3 (TNF alpha induced protein 3)
- HLA-G (major histocompatibility complex, class I, G)
- HNRNPA2B1 (heterogeneous nuclear ribonucleoprotein A2/B1)
- IFNG (interferon gamma)
- SOD2 (superoxide dismutase 2)
- IL23A (interleukin 23 subunit alpha)
- HLA-C (major histocompatibility complex, class I, C)
- MMP2 (matrix metallopeptidase 2)
- TNFSF13 (TNF superfamily member 13)
- LTA (lymphotoxin alpha)
- PON1 (paraoxonase 1)
- NOS3 (nitric oxide synthase 3)
- PLAUR (plasminogen activator, urokinase receptor)
- IL4 (interleukin 4)
- ACE (angiotensin I converting enzyme)
- IL12B (interleukin 12B)
- THBD (thrombomodulin)
- ETS1 (ETS proto-oncogene 1, transcription factor)
- FCRL3 (Fc receptor like 3)
- IFNAR2 (interferon alpha and beta receptor subunit 2)
- FCGR3A (Fc gamma receptor IIIa)
- HLA-A (major histocompatibility complex, class I, A)
- MICA (MHC class I polypeptide-related sequence A)
- HLA-DRB1 (major histocompatibility complex, class II, DR beta 1)
- IRF8 (interferon regulatory factor 8)
- SERPINE1 (serpin family E member 1)
- HMOX1 (heme oxygenase 1)
- ABCB1 (ATP binding cassette subfamily B member 1)
- DOCK8 (dedicator of cytokinesis 8)
- JAK1 (Janus kinase 1)
- PTPN22 (protein tyrosine phosphatase non-receptor type 22)
- IL2 (interleukin 2)
- CRP (C-reactive protein)
- GSTM1 (glutathione S-transferase mu 1)
- KIR3DS1 (killer cell immunoglobulin like receptor, three Ig domains and short cytoplasmic tail 1)
- LEP (leptin)
- ITGAX (integrin subunit alpha X)
- RORC (RAR related orphan receptor C)
- NFKBIA (NFKB inhibitor alpha)
- NOS2 (nitric oxide synthase 2)
- CCR1 (C-C motif chemokine receptor 1)
- MIR146A (microRNA 146a)
- IL1RN (interleukin 1 receptor antagonist)
- CTLA4 (cytotoxic T-lymphocyte associated protein 4)
- IL6 (interleukin 6)
- ERAP1 (endoplasmic reticulum aminopeptidase 1)
- RETN (resistin)
- TNFSF13B (TNF superfamily member 13b)
- TNFRSF1A (TNF receptor superfamily member 1A)
- IL33 (interleukin 33)
- IL15RA (interleukin 15 receptor subunit alpha)
- TLR2 (toll like receptor 2)
- IL23R (interleukin 23 receptor)
- CCR5 (C-C motif chemokine receptor 5)
- FCGR3B (Fc gamma receptor IIIb)
- CCL2 (C-C motif chemokine ligand 2)
- KIR3DL1 (killer cell immunoglobulin like receptor, three Ig domains and long cytoplasmic tail 1)
- IRF5 (interferon regulatory factor 5)
- CYP2C19 (cytochrome P450 family 2 subfamily C member 19)
- MTHFR (methylenetetrahydrofolate reductase)
- VEGFA (vascular endothelial growth factor A)
- MPO (myeloperoxidase)
- IL6R (interleukin 6 receptor)
- TRIM39 (tripartite motif containing 39)
- CD28 (CD28 molecule)
- F5 (coagulation factor V)
- IFNA1 (interferon alpha 1)
- CYP1A1 (cytochrome P450 family 1 subfamily A member 1)
- F2 (coagulation factor II, thrombin)
- SUMO4 (small ubiquitin like modifier 4)
- MEFV (MEFV innate immunity regulator, pyrin)
- CXCR2 (C-X-C motif chemokine receptor 2)
- IL12RB2 (interleukin 12 receptor subunit beta 2)
- IL10 (interleukin 10)
- CPB2 (carboxypeptidase B2)
- GSTT1 (glutathione S-transferase theta 1)
- IRF1 (interferon regulatory factor 1)
- SPP1 (secreted phosphoprotein 1)
- NAT2 (N-acetyltransferase 2)
- JAK2 (Janus kinase 2)
- HLA-E (major histocompatibility complex, class I, E)
- MBL2 (mannose binding lectin 2)
- IL15 (interleukin 15)

Set: Behcet's disease
